Organism: Homo sapiens
Source: miEAA, miRTarBase mature

microRNAs (17):
- hsa-miR-1178-5p
- hsa-miR-1247-5p
- hsa-miR-149-5p
- hsa-miR-188-5p
- hsa-miR-205-5p
- hsa-miR-329-3p
- hsa-miR-362-3p
- hsa-miR-433-3p
- hsa-miR-4779
- hsa-miR-4780
- hsa-miR-623
- hsa-miR-6729-3p
- hsa-miR-6780b-3p
- hsa-miR-6847-5p
- hsa-miR-6866-3p
- hsa-miR-7154-5p
- hsa-miR-8485

microRNA set: TCF20
